Disease: specific language impairment
Species: Drosophila melanogaster
Database: Alliance of Genome Resources disease annotations
Description: A language disorder characterized by difficulty in language acquisition despite otherwise normal development and in the absence of any obvious explanatory factors.
Identifier: DOID:0060244
Synonyms: specific language disorder; specific language disorders
Parent terms: is a Language Development Disorders
Evidence codes: IEA electronic annotation

Associated genes (1):
- Nrx-IV (Neurexin IV): implicated via orthology, IEA based on CNTNAP2 (Hsa)
